Relations of Homo sapiens ERMP1 in curated interaction databases, through Pathway Commons

ERMP1 interacts with ACKR2 (BioGRID) [PMID 33961781]; ADGRE5 (BioGRID) [PMID 33961781]; ALOX5 (IntAct/BioGRID) [PMID 28514442, 33961781]; AQP2 (IntAct/BioGRID) [PMID 32296183]; AQP6 (IntAct/BioGRID) [PMID 32296183]; ART1 (BioGRID) [PMID 33961781]; ASIC1 (BioGRID) [PMID 33961781]; ASIC2 (BioGRID) [PMID 33961781]; ATP1B4 (IntAct/BioGRID) [PMID 32296183]; ATP2A3 (BioGRID) [PMID 33961781]; ATP2B2 (IntAct/BioGRID) [PMID 28514442, 33961781]; ATP6V0C (BioGRID) [PMID 33961781]; BCL2L13 (IntAct/BioGRID) [PMID 32296183]; BSCL2 (IntAct/BioGRID) [PMID 32296183]; C3orf52 (BioGRID) [PMID 33961781]; C4orf3 (IntAct/BioGRID) [PMID 26186194, 28514442, 33961781]; CA14 (BioGRID) [PMID 26186194]; CCDC47 (BioGRID) [PMID 35271311]; CCR6 (BioGRID) [PMID 33961781]; CD1A (BioGRID) [PMID 33961781]; CD200R1 (IntAct/BioGRID) [PMID 32296183]; CDH13 (IntAct/BioGRID) [PMID 28514442, 33961781]; CHRNA4 (BioGRID) [PMID 33961781]; CHRNB4 (BioGRID) [PMID 33961781]; CLDN5 (IntAct/BioGRID) [PMID 32296183].
ERMP1 interacts with CLDN7 (IntAct/BioGRID) [PMID 32296183]; CLDN9 (IntAct/BioGRID) [PMID 32296183]; CLEC2D (IntAct/BioGRID) [PMID 32296183, 33961781]; CNGA4 (BioGRID) [PMID 33961781]; CREB3L1 (IntAct/BioGRID) [PMID 32296183]; CRELD1 (BioGRID) [PMID 33961781]; ELAVL1 (BioGRID) [PMID 19322201]; EMC1 (BioGRID) [PMID 27342126]; EMC2 (BioGRID) [PMID 27342126]; ENTPD2 (BioGRID) [PMID 33961781]; ERVFRD-1 (IntAct/BioGRID) [PMID 32296183]; ESR1 (IntAct/BioGRID) [PMID 31527615]; ESR2 (BioGRID) [PMID 29509190]; FAM209A (IntAct/BioGRID) [PMID 32296183]; FFAR1 (BioGRID) [PMID 33961781]; FNDC9 (IntAct/BioGRID) [PMID 32296183]; FPR2 (BioGRID) [PMID 33961781]; GABRE (IntAct/BioGRID) [PMID 26186194, 28514442, 33961781]; GJA8 (IntAct/BioGRID) [PMID 32296183]; GP9 (BioGRID) [PMID 33961781]; GPC1 (BioGRID) [PMID 33961781]; GPM6A (IntAct/BioGRID) [PMID 26186194, 28514442, 33961781]; GPR17 (BioGRID) [PMID 33961781]; GPR173 (BioGRID) [PMID 33961781]; GPR182 (BioGRID) [PMID 33961781].
ERMP1 interacts with GPR21 (IntAct/BioGRID) [PMID 28514442, 33961781]; GPR42 (IntAct/BioGRID) [PMID 32296183]; GPR52 (IntAct/BioGRID) [PMID 26186194, 28514442, 33961781]; GPRC5B (BioGRID) [PMID 33961781]; GPRC5D (IntAct/BioGRID) [PMID 32296183]; HCST (BioGRID) [PMID 33961781]; HHLA2 (IntAct/BioGRID) [PMID 32296183]; HIBADH (IntAct/BioGRID) [PMID 32296183]; HLA-DQA1 (BioGRID) [PMID 33961781]; HNRNPH1 (BioGRID) [PMID 26760575]; HPN (BioGRID) [PMID 33961781]; HS2ST1 (BioGRID) [PMID 33961781]; HTR3A (IntAct/BioGRID) [PMID 28514442, 33961781]; HTR3C (IntAct/BioGRID) [PMID 26186194, 28514442, 33961781]; IER3IP1 (IntAct/BioGRID) [PMID 32296183]; IFNGR2 (IntAct/BioGRID) [PMID 32296183]; ISG15 (BioGRID) [PMID 33024031]; ISLR (BioGRID) [PMID 33961781]; KCNK1 (BioGRID) [PMID 33961781]; KCNK16 (BioGRID) [PMID 33961781]; KCNN3 (IntAct/BioGRID) [PMID 32296183]; KLRC1 (IntAct/BioGRID) [PMID 32296183]; LMNA (BioGRID) [PMID 32344865]; LPAR1 (BioGRID) [PMID 33961781]; LPAR2 (BioGRID) [PMID 33961781].
ERMP1 interacts with LRRC55 (BioGRID) [PMID 33961781]; LYPD5 (IntAct/BioGRID) [PMID 32296183]; MCOLN3 (BioGRID) [PMID 26186194]; MMGT1 (BioGRID) [PMID 27342126]; MPPE1 (IntAct/BioGRID) [PMID 28514442, 33961781]; MR1 (IntAct/BioGRID) [PMID 32296183]; NCEH1 (BioGRID) [PMID 33961781]; NIPAL1 (BioGRID) [PMID 33961781]; NUP35 (BioGRID) [PMID 32344865]; OR10H2 (BioGRID) [PMID 33961781]; OR1D4 (BioGRID) [PMID 33961781]; OR2G6 (BioGRID) [PMID 33961781]; OR2M7 (BioGRID) [PMID 33961781]; P2RY2 (BioGRID) [PMID 33961781]; P2RY8 (BioGRID) [PMID 33961781]; PCDH10 (BioGRID) [PMID 33961781]; PDCD1LG2 (IntAct/BioGRID) [PMID 32296183]; PEX12 (IntAct/BioGRID) [PMID 32296183]; PGRMC1 (BioGRID) [PMID 35271311]; PLD4 (BioGRID) [PMID 35007762]; PTDSS1 (BioGRID) [PMID 33961781]; RHCG (IntAct/BioGRID) [PMID 32296183]; RNF185 (BioGRID) [PMID 33961781]; RXFP1 (BioGRID) [PMID 33961781]; S1PR4 (BioGRID) [PMID 33961781].
ERMP1 interacts with SCGB3A1 (BioGRID) [PMID 33961781]; SCN4A (BioGRID) [PMID 33961781]; SCNN1D (IntAct/BioGRID) [PMID 28514442, 33961781]; SIDT2 (BioGRID) [PMID 33961781]; SLC13A4 (IntAct/BioGRID) [PMID 32296183]; SLC22A23 (IntAct/BioGRID) [PMID 32296183]; SLC23A2 (BioGRID) [PMID 32296183]; SLC31A2 (BioGRID) [PMID 33961781]; SLC39A4 (BioGRID) [PMID 33961781]; SLC39A5 (IntAct/BioGRID) [PMID 28514442, 33961781]; SLC5A4 (BioGRID) [PMID 33961781]; SLC7A14 (IntAct/BioGRID) [PMID 32296183]; SPAG4 (IntAct/BioGRID) [PMID 32296183]; SSMEM1 (IntAct/BioGRID) [PMID 32296183]; ST8SIA5 (BioGRID) [PMID 33961781]; STAT5A (IntAct/BioGRID) [PMID 26496610]; TEFM (BioGRID) [PMID 33961781]; TGOLN2 (BioGRID) [PMID 35696571]; TM2D3 (BioGRID) [PMID 33961781]; TM9SF4 (BioGRID) [PMID 26344197]; TMEM106B (BioGRID) [PMID 33545068]; TMEM237 (IntAct/BioGRID) [PMID 32296183]; TMEM238L (IntAct) [PMID 33112233]; TMEM45A (IntAct/BioGRID) [PMID 32296183]; TMEM80 (IntAct/BioGRID) [PMID 32296183].
ERMP1 interacts with TNFRSF10A (IntAct/BioGRID) [PMID 28514442, 33961781]; TRIM25 (BioGRID) [PMID 29117863]; TRIM67 (BioGRID) [PMID 36215168]; TSPAN15 (BioGRID) [PMID 33961781]; TTYH1 (BioGRID) [PMID 33961781]; TYROBP (BioGRID) [PMID 33961781]; UPK1A (IntAct/BioGRID) [PMID 28514442]; VIPR1 (BioGRID) [PMID 33961781]; VIPR2 (IntAct/BioGRID) [PMID 28514442, 33961781]; WDR5 (BioGRID) [PMID 33022573]; YWHAH (IntAct/BioGRID) [PMID 26496610]; ZACN (BioGRID) [PMID 26186194, 33961781]; ZDHHC12 (BioGRID) [PMID 33961781]; ZRANB1 (BioGRID) [PMID 35944360].